Organism: Mus musculus
Source: MSigDB 2026.2.Mm, Mammalian Phenotype Ontology

Members (23):
Zfhx4, Pax9, Gsc, Otx2, Rspo2, Zic3, Ednra, Dlx5, Idua, Prkra, Tgfb2, Spry2, Trps1, Cacna1s, Ror2, Zeb1, Gli2, Tbx1, Hhat, Npr2, Dlx6, Ptch1, Chrd

Set: MP_ABNORMAL_MANDIBULAR_RAMUS_MORPHOLOGY
any structural anomaly of the upturned perpendicular extremity of the mandible
Exact source: MP:0010150
